Organism: Homo sapiens
Source: Enrichr library BioPlex 2017
Set type: proteins that physically interact with the named protein or belong to its complex
Resource: http://bioplex.hms.harvard.edu/

Genes (26):
- BNIP1 (BCL2 interacting protein 1)
- NBAS (NBAS subunit of NRZ tethering complex)
- GOSR1 (golgi SNAP receptor complex member 1)
- STX10 (syntaxin 10)
- SCFD1 (sec1 family domain containing 1)
- VTI1B (vesicle transport through interaction with t-SNAREs 1B)
- STX6 (syntaxin 6)
- GOSR2 (golgi SNAP receptor complex member 2)
- BET1 (Bet1 golgi vesicular membrane trafficking protein)
- STX8 (syntaxin 8)
- WASHC4 (WASH complex subunit 4)
- SNAP47 (synaptosome associated protein 47)
- NAPA (NSF attachment protein alpha)
- STX7 (syntaxin 7)
- SLC39A3 (solute carrier family 39 member 3)
- STX5 (syntaxin 5)
- FAM234B (family with sequence similarity 234 member B)
- UGT8 (UDP glycosyltransferase 8)
- SCFD2 (sec1 family domain containing 2)
- STX18 (syntaxin 18)
- USE1 (unconventional SNARE in the ER 1)
- ZW10 (zw10 kinetochore protein)
- NAPG (NSF attachment protein gamma)
- RINT1 (RAD50 interactor 1)
- C19orf25 (chromosome 19 open reading frame 25)
- STX12 (syntaxin 12)

Gene set: SEC22B
